Organism: Rattus norvegicus
Source: Gene Ontology annotations
Aspect: cellular component
Evidence codes: IEA electronic annotation; ISO sequence orthology

Genes annotated directly (2):
- Cdk2: part of, ISO
- Ccna1: part of, IEA; ISO

GO term: cyclin A1-CDK2 complex
A protein complex consisting of cyclin A1 and cyclin-dependent kinase 2 (CDK2). Cyclins are characterized by periodicity in protein abundance throughout the cell cycle. Cyclin-dependent kinases represent a family of serine/threonine protein kinases that become active upon binding to a cyclin regulatory partner.
Identifier: GO:0097123
Parent terms: is a cyclin-dependent protein kinase holoenzyme complex
